Organism: Homo sapiens
Source: Gene Ontology annotations
Aspect: biological process
Evidence codes: IBA biological aspect of ancestor; IMP mutant phenotype

Genes annotated directly (2):
- SENP6 (SUMO specific peptidase 6): involved in, IMP PMID:20212317; IBA
- RNF4 (ring finger protein 4): involved in, IMP PMID:20212317

Further genes annotated to more specific terms (33):
CHMP1A TPR EML3 MAPK15 CHMP4A VPS4B CHMP4BP1 SASS6 NAT9 CPAP CHMP4B CHMP7 GPSM2 DRG1 CHMP2B HSPA1A STIL DYNC1H1 RCC1 CEP97 PLK1 CHMP6 RIPOR2 SPAG5 HSPA1B
CHMP3 NUMA1 CHMP5 CHMP1B HNRNPU CHMP2A CHMP4C CCSAP

GO term: regulation of spindle assembly
Any process that modulates the rate, frequency or extent of spindle assembly. Spindle assembly is the aggregation, arrangement and bonding together of a set of components to form the spindle, the array of microtubules and associated molecules that serves to move duplicated chromosomes apart.
Identifier: GO:0090169
Synonyms: regulation of spindle formation
Parent terms: is a regulation of spindle organization; is a regulation of organelle assembly
Regulates: regulates spindle assembly
Child terms with annotated genes: regulation of mitotic spindle assembly (25); positive regulation of spindle assembly (8)
